Gene set: drug-induced mental disorder
Species: Homo sapiens
Database: Harmonizome dataset DISEASES Text-mining Gene-Disease Association Evidence Scores
Set type: disease
Association: gene-disease associations from automated text-mining of biomedical literature
Measurement: association by text-mining

Genes (12):
- HTR1A (5-hydroxytryptamine receptor 1A)
- EPHA5 (EPH receptor A5)
- LHB (luteinizing hormone subunit beta)
- CNR1 (cannabinoid receptor 1)
- DRD2 (dopamine receptor D2)
- FAAH (fatty acid amide hydrolase)
- NDUFS4 (NADH:ubiquinone oxidoreductase subunit S4)
- ADAMTS2 (ADAM metallopeptidase with thrombospondin type 1 motif 2)
- IDH2 (isocitrate dehydrogenase (NADP(+)) 2)
- BCHE (butyrylcholinesterase)
- IDH1 (isocitrate dehydrogenase (NADP(+)) 1)
- FOS (Fos proto-oncogene, AP-1 transcription factor subunit)
